Organism: Mus musculus
Source: miEAA, miRPathDB GO Biological process mature

microRNAs (3):
mmu-miR-206-3p, mmu-miR-222-3p, mmu-miR-1a-3p

microRNA set: DNA-dependent DNA replication
